Disease: congenital hydrocephalus 3
Species: Xenopus laevis
Database: Alliance of Genome Resources disease annotations
Description: A congenital hydrocephalus that has material basis in homozygous mutation in the WDR81 gene on chromosome 17p13.
Identifier: DOID:0070684
Synonyms: Congenital Hydrocephalus 3, with Brain Anomalies; HYC3; HYDROCEPHALUS, NONSYNDROMIC, AUTOSOMAL RECESSIVE 3
Parent terms: is a autosomal recessive disease; is a congenital hydrocephalus
Evidence codes: IEA electronic annotation

Associated genes (1):
- wdr81.L (WD repeat domain 81 L homeolog): implicated via orthology, IEA based on WDR81 (Hsa)
